Organism: Homo sapiens
Source: Rat Genome Database disease ontology annotations
Evidence codes: IAGP association of genotype and phenotype

Genes annotated directly (1):
- SATB1 (SATB homeobox 1): IAGP from ClinVar; IAGP from OMIM; IAGP from ClinVar PMID:16371359; 1 more

Disease: KOHLSCHUTTER-TONZ SYNDROME-LIKE
This is a disease characterized by global developmental delay with moderately to severely impaired intellectual development, poor or absent speech, and delayed motor skills.
Identifier: DOID:9003563
Synonyms: DEN HOED-DE BOER-VOISIN SYNDROME; DHDBV; KTZSL
Parent terms: is a intellectual disability; is a Developmental Disabilities
